microRNA set: CCKBR
Species: Homo sapiens
Database: miEAA, miRTarBase mature

microRNAs (3):
- hsa-miR-152-3p
- hsa-miR-148b-3p
- hsa-miR-148a-3p
